Organism: Homo sapiens
Source: Harmonizome dataset GO Molecular Function Annotations 2015
Set type: molecular function

Genes (26):
- ATP6V1G2 (ATPase H+ transporting V1 subunit G2)
- ATP6AP1 (ATPase H+ transporting accessory protein 1)
- ATP5F1C (ATP synthase F1 subunit gamma)
- ATP6V1A (ATPase H+ transporting V1 subunit A)
- ATP5F1B (ATP synthase F1 subunit beta)
- ATP5F1A (ATP synthase F1 subunit alpha)
- ATP6V1C2 (ATPase H+ transporting V1 subunit C2)
- ATP6V0A4 (ATPase H+ transporting V0 subunit a4)
- ATP6V1G3 (ATPase H+ transporting V1 subunit G3)
- ATP6V1B2 (ATPase H+ transporting V1 subunit B2)
- ATP6V0A2 (ATPase H+ transporting V0 subunit a2)
- ATP6V1H (ATPase H+ transporting V1 subunit H)
- ATP6V0A1 (ATPase H+ transporting V0 subunit a1)
- ATP5F1D (ATP synthase F1 subunit delta)
- ATP6AP1L (ATPase H+ transporting accessory protein 1 like (pseudogene))
- ATP6V1G1 (ATPase H+ transporting V1 subunit G1)
- ATP6V1F (ATPase H+ transporting V1 subunit F)
- ATP6V0D1 (ATPase H+ transporting V0 subunit d1)
- ATP6V1C1 (ATPase H+ transporting V1 subunit C1)
- ATP6V0E2 (ATPase H+ transporting V0 subunit e2)
- ATP6V1E2 (ATPase H+ transporting V1 subunit E2)
- TCIRG1 (T cell immune regulator 1, ATPase H+ transporting V0 subunit a3)
- ATP5F1E (ATP synthase F1 subunit epsilon)
- ATP6V0E1 (ATPase H+ transporting V0 subunit e1)
- ATP6V0C (ATPase H+ transporting V0 subunit c)
- ATP6V1E1 (ATPase H+ transporting V1 subunit E1)

Gene set: hydrogen-exporting atpase activity
Catalysis of the transfer of protons from one side of a membrane to the other according to the reaction: ATP + H2O + H+(in) -> ADP + phosphate + H+(out). (Gene Ontology, GO_0036442)
Link: http://amigo.geneontology.org/amigo/term/GO:0036442
